arginine and proline metabolic pathway
Homo sapiens, Rat Genome Database Pathway Ontology annotations

Those metabolic reactions involved in the synthesis, utilization and/or degradation of arginine - an essential amino acid - and proline - an amino acid that can play important roles in protein secondary structure.

Identifier: PW:0000050
Parent terms: is a amino acid metabolic pathway (KEGG)
Evidence codes: EXP inferred from experiment; IEA electronic annotation

Genes annotated directly (3):
- EPRS1 (glutamyl-prolyl-tRNA synthetase 1): EXP from SMPDB
- RARS2 (arginyl-tRNA synthetase 2, mitochondrial): EXP from SMPDB
- SLC25A15 (solute carrier family 25 member 15): EXP from SMPDB

Genes annotated directly: EXP from SMPDB; IEA from KEGG (17):
ALDH4A1 ARG1 ASL ASS1 CKB CPS1 DAO GAMT GATM GLUD1 GOT1 NOS1 OAT OTC P4HA3 PRODH PYCR2

Genes annotated directly: IEA from KEGG (38):
ACY1, AGMAT, ALDH18A1, ALDH1B1, ALDH2, ALDH3A2, ALDH7A1, ALDH9A1, AMD1, AOC1, ARG2, AZIN2, CARNS1, CKM, CKMT1A, CKMT1B, CKMT2, GLS, GLS2, GLUD2, GLUL, GOT2, LAP3, MAOA, MAOB,
NAGS, NOS2, NOS3, ODC1, P4HA1, P4HA2, PRODH2, PYCR1, PYCR3, SAT1, SAT2, SMS, SRM
